PMC10164992-Table 2.xlsx-EGFR Co mutations-Genie Cohort V8 1 EGFR
Homo sapiens, Enrichr library Rummagene kinases

Study: PMC10164992
Set type: gene sets mined from supplementary tables of open-access papers
Resource: https://rummagene.com/

Genes (563):
ABCB11, ABL1, ACVR1, ADGRA2, AGO2, AKT1, AKT2, AKT3, ALK, AMER1, ANKRD11, APC, AR, ARAF, ARHGAP35, ARHGEF12, ARID1A, ARID1B, ARID2, ARID5B, ASXL1, ASXL2, ATM, ATR, ATRX,
AURKA, AURKB, AXIN1, AXIN2, AXL, B2M, BABAM1, BAP1, BARD1, BBC3, BCL2, BCL2L1, BCL2L11, BCL6, BCOR, BCORL1, BIRC3, BIRC8, BLM, BMPR1A, BORCS8-MEF2B, BRAF, BRCA1, BRCA2, BRD3,
BRD4, BRIP1, BTG1, BTK, BUB1B, CADM2, CALR, CARD11, CASP8, CBFA2T3, CBL, CBLB, CCND2, CCND3, CCNE1, CCNQ, CD274, CD276, CD79A, CD79B, CDC73, CDH1, CDH4, CDK12, CDK4,
CDK6, CDK8, CDKN1A, CDKN1C, CDKN2A, CDKN2B, CDKN2C, CEBPA, CENPA, CHD5, CHEK1, CHEK2, CIC, CIITA, CLDN18, COL1A1, COL2A1, COL7A1, COP1, CREBBP, CRLF2, CRTC2, CSDE1, CSF1R, CSF3R,
CTCF, CTLA4, CTNNA1, CTNNB1, CUL3, CUX1, CXCR4, CYLD, CYSLTR2, DAXX, DCLRE1C, DDB2, DDR2, DDX41, DGKH, DICER1, DIS3, DIS3L2, DMD, DNAJB1, DNMT3A, DNMT3B, DOCK8, DOT1L, DROSHA,
DUSP6, E2F3, EGFR, EGLN1, ELF3, ELOC, EME1, EP300, EPAS1, EPCAM, EPHA3, EPHA5, EPHA7, EPHB1, ERBB2, ERBB3, ERBB4, ERCC1, ERCC2, ERCC3, ERCC4, ERCC5, ERCC6, ERF, ERG,
ERRFI1, ESPL1, ESR1, ESR2, ETV1, ETV4, ETV6, EXO1, EXT1, EXT2, EZH2, FAAP100, FAAP24, FAN1, FANCA, FANCB, FANCC, FANCD2, FANCE, FANCF, FANCG, FANCI, FANCM, FAT1, FAT3,
FBXW7, FGF23, FGF3, FGF4, FGFR1, FGFR2, FGFR3, FGFR4, FH, FLCN, FLT1, FLT3, FLT4, FOXA1, FOXL2, FOXO1, FOXP1, FUBP1, FUS, FYN, GABRA6, GALNT12, GATA1, GATA2, GATA3,
GATA6, GEN1, GLI1, GLI2, GLI3, GNA11, GNAQ, GNAS, GPC3, GREM1, GRIN2A, GRM3, GSK3B, H3-3A, H3-5, HABP2, HDAC4, HELQ, HFE, HGF, HIF1A, HNF1A, HOXB13, HRAS, ID3,
ID4, IDH1, IDH2, IFNGR1, IGF1R, IGF2, IGF2R, IKBKE, IKZF1, IKZF2, IKZF3, IL10, IL7R, INHBA, INPP4A, INPP4B, INSR, IRF4, IRS1, IRS2, ITK, JAK1, JAK2, JAK3, JAZF1,
JUN, KAT6A, KAT6B, KCNQ1, KDM5A, KDM5C, KDM6A, KDM6B, KDR, KEAP1, KIF1B, KIT, KLF2, KLF4, KLHL6, KMT2A, KMT2B, KMT2C, KMT2D, KNSTRN, KRAS, LATS1, LATS2, LEF1, LIFR,
LIG4, LMO1, LRP1B, LYN, LZTR1, MAFB, MAML2, MAP2K1, MAP2K2, MAP2K4, MAP3K1, MAP3K13, MAP3K2, MAP3K9, MAPK1, MAPKAP1, MAX, MCL1, MCM8, MDC1, MDM2, MDM4, MECOM, MED12, MEF2B,
MEN1, MET, MGA, MITF, MLH1, MLH3, MPL, MRE11, MSH2, MSH3, MSH6, MSI1, MST1R, MTOR, MUTYH, MYB, MYBL1, MYCL, MYCLP1, MYCN, MYD88, MYOD1, NBN, NCKAP5, NCOA3,
NCOR1, NEGR1, NEIL1, NEIL3, NF1, NF2, NFE2L2, NFKBIA, NFKBIE, NFKBIZ, NIPBL, NKX2-1, NKX3-1, NOTCH1, NOTCH2, NOTCH3, NOTCH4, NPM1, NPRL2, NPRL3, NRAS, NRG1, NSD1, NSD2, NSD3,
NTHL1, NTRK1, NTRK2, NTRK3, NUP93, PAK1, PAK5, PALB2, PARP1, PAX5, PAX7, PAXIP1, PBRM1, PCLO, PDCD1LG2, PDGFRA, PDGFRB, PGR, PHOX2B, PIK3C2B, PIK3C2G, PIK3C3, PIK3CA, PIK3CB, PIK3CD,
PIK3CG, PIK3R1, PIK3R2, PIK3R3, PLCB4, PLCG2, PLK2, PMAIP1, PML, PMS1, PMS2, POLB, POLD1, POLE, POLH, POLQ, POT1, POU3F2, PPARG, PPM1D, PPP2R1A, PRDM1, PRDM14, PREX2, PRKAR1A,
PRKCI, PRKCZ, PRKD1, PRKDC, PRKN, PRPF8, PRSS1, PRSS2, PRSS3, PRSS3P2, PRSS8, PSMD13, PTCH1, PTCH2, PTEN, PTK2, PTK2B, PTPN11, PTPN14, PTPRB, PTPRD, PTPRS, PTPRT, QKI, RAC1,
RAD21, RAD50, RAD51B, RAD51C, RAD51D, RAD54B, RAF1, RARA, RASA1, RB1, RBBP8, RBM10, RECQL4, REL, RET, RHBDF2, RHOA, RHOH, RHPN2, RHPN2P1, RICTOR, RIF1, RINT1, RIT1, RNF43,
ROBO1, ROS1, RPA1, RPS6KA4, RPTOR, RSPO3, RUNX1, RUNX1T1, RXRA, RYBP, SDHA, SDHAF2, SDHB, SDHC, SDHD, SERPINA1, SETBP1, SETD2, SF1, SF3B1, SH2B3, SH2D1A, SIN3A, SLC25A13, SLC34A2,
SLIT2, SLITRK6, SLX4, SMAD2, SMAD4, SMARCA2, SMARCA4, SMARCB1, SMARCD1, SMARCE1, SMC1A, SMO, SOCS1, SOS1, SOS2, SOX17, SOX2, SOX9, SPEN, SPOP, SPRY1, SPTA1, SRC, STAG2, STAT3,
STAT4, STAT5B, STAT6, STK11, SUFU, SUZ12, SYK, SYNE1, TAL1, TBX3, TCF3, TCF7L1, TCF7L2, TDG, TEK, TENT5C, TERT, TET1, TET2, TGFBR2, TLR4, TMPRSS2, TNFAIP3, TNFRSF14, TOP1,
TOP2A, TOPBP1, TP53, TP53BP1, TP63, TRAF7, TRIM37, TSC1, TSC2, TSHR, TSHZ2, TSHZ3, TSLP, U2AF1, UPF1, USP28, USP8, VEGFA, VHL, VTCN1, WHR1, WRN, WT1, XIAP, XPA,
XPC, XPO1, XRCC1, XRCC2, XRCC5, YES1, ZFHX3, ZFHX4, ZNF217, ZNF703, ZNRF3, ZRSR2, ZRSR2P1
